positive regulation of intracellular signal transduction
Mus musculus, miEAA, miRPathDB GO Biological process mature

microRNAs (9):
mmu-miR-151-3p, mmu-miR-186-5p, mmu-miR-1905, mmu-miR-3073a-3p, mmu-miR-378b, mmu-miR-463-3p, mmu-miR-466b-5p, mmu-miR-466c-5p, mmu-miR-466o-5p
